Organism: Homo sapiens
Source: miEAA, GO Annotations indirect mature

microRNAs (23):
hsa-miR-4786-3p hsa-let-7i-3p hsa-let-7g-3p hsa-miR-222-3p hsa-miR-7106-5p hsa-miR-127-5p hsa-miR-5587-3p hsa-miR-3928-3p hsa-miR-7843-3p hsa-miR-615-3p hsa-let-7f-1-3p hsa-miR-24-3p hsa-miR-99a-5p hsa-miR-130b-3p hsa-miR-4780 hsa-miR-766-5p hsa-miR-4635 hsa-miR-1247-3p hsa-miR-6809-5p hsa-miR-197-3p hsa-miR-548al hsa-miR-221-3p hsa-miR-4445-3p

microRNA set: myosin heavy chain binding (GO:0032036)
